GO term: sperm flagellum assembly
Species: Danio rerio
Database: Gene Ontology annotations
Description: The assembly and organization of the sperm flagellum, the microtubule-based axoneme and associated structures that are part of a sperm flagellum (or cilium).
Identifier: GO:0120316
Parent terms: is a developmental process involved in reproduction; is a motile cilium assembly; part of spermatid development; part of flagellated sperm motility
Child terms with annotated genes: sperm axoneme assembly (14)
Aspect: biological process
Evidence codes: IBA biological aspect of ancestor; ISS sequence or structural similarity

Genes annotated directly (3):
- yif1b (Yip1 interacting factor homolog B (S. cerevisiae)): involved in, ISS
- cfap61 (cilia and flagella associated protein 61): involved in, IBA
- dzip1 (DAZ interacting zinc finger protein 1): involved in, ISS

Further genes annotated to more specific terms (14):
dnah12, cep131, ttll1, dnah3, cfap20, cfap65, cfap43, ttc12, cfap206, drc9, tpgs1, cfap157, armc2, meig1
